Factor: RFX3 (regulatory factor X3)
Organism: Homo sapiens
Source: ChIP-Atlas target genes
Method: ChIP-seq peaks within 1 kb of the transcription start site, averaged over public experiments; at most 1,000 genes are listed

Genes ranked by mean peak score (1000):
ZBBX, TMEM9, NPAS4, C1orf159, CFAP54, NEK10, DNAAF11, ZNF497, CHURC1-FNTB, CHURC1, DYNC2LI1, TTC23L, FOXJ1, POLD3, KLHL18, KIF9, WFDC3, DNTTIP1, PRR29, SDCBP2, ZNF84, CFAP36, BTBD3, RUNDC1, PTGES3L-AARSD1,
PTGES3L, CEP41, CSTPP1, LRGUK, ACOX3, SNRPF, POLL, DPCD, DAD1, PDE4A, HSDL1, DNAAF1, KIF3B, SLC60A2, AHI1, LOC112694756, PIN1, FKBPL, NPHP1, POLRMT, ZSWIM1, BRCA1, FANK1, DNAAF3, ITFG2,
PES1, TOR2A, RAB11FIP2, TEKT1, EBNA1BP2, CFAP57, EFHC1, IPO4, IQCH, AAGAB, DYNC2I1, BBS1, INTU, PMVK, FZR1, DYNLRB2, CARS1, DNAH7, ANKRD42, ACTR6, OVCA2, MRPS2, PIERCE1, SPEF1, THTPA,
PSMC3IP, CEP112, TTF1, MTRNR2L2, TTLL1, NME9, CSNK1G2, CCDC34, SYS1, C16orf46, USP30, CHLSN, SHQ1, CFAP263, TRIT1, FAM110A, DCP1B, PRKN, PACRG, MEAK7, LMBRD1, RFC5, AGTRAP, QTRT2, CCDC191,
ADGB, LRPAP1, HSP90B1, STK32C, LRRC27, CTU1, MORN4, AP1S1, CFAP69, WDR93, PEX11A, UBE2O, JAM3, AANAT, UBXN6, WDR35, ANGEL1, ARFGAP1, ABI2, THNSL1, MYG1, NRSN2, LENG1, UBXN11, CSNK1G1,
DAGLA, TSNAXIP1, RANBP10, BDP1, EFCAB12, FBXW9, AZIN2, SLF1, KIAA0825, CFAP43, XKR7, SPAG8, ABAT, MOCS3, DPM1, RSPH14, RALB, TXNDC17, MRPL10, LRRC46, KIAA0753, DYNLL1, AGPAT5, NCOA5, PPP1R21,
DYNC2H1, HSPH1, ARL6, RPP38, RPL35A, DRC9, CCDC39, SIK3, IFT70A, KIF23, RSPH1, FAM161A, SPEF2, OTUB1, SPAG16, FAM204A, PREPL, CAMKMT, KATNIP, GTF3C1, CIMAP3, E4F1, ARMC3, TBCEL-TECTA, TBCEL,
STK11IP, LZTFL1, PCOTH, MIPEP, NUCB2, DMWD, RNF141, CIMIP6, TRIP12, FBXO36, POMT2, KRT8, GSTZ1, PKIG, ZNF324, NR2F2, STOML2, COG7, MORN2, DHX57, MIB2, B9D1, CALR3, C19orf44, TP53BP1,
GTF2E2, CHN1, DNAJC1, ELMOD2, CRNKL1, CFAP61, ENDOV, ZNF324B, DUSP3, ULK4, HMG20B, MAFA, YIPF3, POLR1C, PROSER3, HSPB6, NUDT2, KIF24, IQSEC3, SF3A1, CCDC157, YWHAQ, TSPYL4, DSE, SORBS2,
WDR54, C2orf81, RNF40, CFAP119, DNAJC16, PPAN-P2RY11, PPAN, PRKAR1A, SANBR, TOM1L2, DRC3, CHCHD3, PTPN1, IFT70B, RALGAPA1, FAAP24, CEP89, GPR137, TMF1, LIAT1, SF1, SIPA1L1, DRC7, CATIP, CYTH2,
TMX4, YJU2B, SMG7, RND2, MOK, ETFRF1, DNAI7, RFC2, MBD4, IFT122, SRFBP1, TMEM107, IQANK1, SACK1H, RHPN1, PHC1, CCDC30, TADA2B, CFAP184, TMEM231, DNAH2, C20orf96, ZNF584, CACUL1, LRRC56,
TASP1, LRRC73, ZC3H10, KIF6, FBXL13, ARMC10, SEMA4B, PACRGL, TSEN2, PRKAR1B, ZNF473, VRK3, IFT81, RNF139, L3MBTL2, ING2, DYRK1A, ENTPD5, BBOF1, PRMT5, SYT5, FSIP1, SPATA2, CFAP53, CFAP126,
NDUFA5, RFX1, ARL4A, ID1, TMEM53, ARMH1, YWHAE, DNAJB13, MIER1, DNAI4, TRIM36, IQCC, GTF3C4, DDX31, DYNC2I2, NAA40, TBC1D19, PRKCSH, ODAD3, PHOSPHO2, CFAP210, ELP1, ABITRAM, SPATA4, KNOP1,
IFT22, CFAP58, POFUT2, SGTA, ANO3, RPS27A, CLHC1, WHRN, DNAJA1, APTX, CPLANE2, ZNF184, U2AF2, IFT56, CFAP46, WHR1, DXO, RTF2, CEP162, USP54, RFX3, CFAP144, CEP152, BTRC, ADISSP,
PAK4, CIMAP1C, SPICE1, PCGF1, OSCP1, SLC25A14, FBXW7, LOC101928764, FOXN2, NUMA1, LRTOMT, NDUFS3, KBTBD4, HMGN2, RPGRIP1L, FTO, PCSK1N, IFT172, MKS1, METTL15, KIF18A, POLI, IFT54, SAXO2, ORAI3,
EFL1, ALS2, WDR73, MARCHF8, KMT5C, IFT38, TBC1D32, PRDM4, EFCAB10, LOC728392, SPATA13, NME7, BLZF1, TSGA10, C2orf15, DRC2, PPP1R11, TM9SF1, ARRDC4, ITSN1, CRYZL1, ZNF768, TFIP11, RPN1, SFXN2,
ATOSA, ARL3, UBN2, TMEM67, ERF, RHBDD2, REEP6, PCSK4, BBS5, UVRAG, TPGS1, DYRK3, MAP3K14, HMGCR, ODF2, PCNX4, TCTN3, NEK2, LINS1, ASB7, EFTUD2, DNAAF19, ACAP2, VTA1, NMBR,
MORN3, TNPO1, FANCI, PICK1, CXADR, PPP2R1A, MRPS21, INTS8, DNAAF8, BCL2L1, ANKS3, SLC25A27, CYP39A1, PCGF2, DCAF15, TMED8, SAMD15, PUM1, WDR90, YWHAZ, ZNHIT1, PLOD3, PIH1D2, NKAPD1, IQCE,
C11orf97, CCDC175, DRC4, C16orf86, TBC1D16, CCDC40, TULP3, MSMO1, BAD, IFT57, ZFYVE28, CFAP99, MZF1, AXDND1, MCM7, AP4M1, COQ7, PIK3R2, MNS1, SPACA9, AK8, HSPBP1, CDK4, THAP10, SLC25A3,
LRRC49, LPIN2, SPG21, C7orf57, TENT5C, EIF2S2, ZNF24, MUL1, MLEC, TRAPPC2L, GALNS, NET1, TEX9, AMPD2, FAM151B, RABL2B, RER1, MORN1, TMEM234, EIF3I, PARS2, PKP4, CCDC148, CCDC146, EHD1,
CFAP20, SPCS1, GLT8D1, TIGD4, ARFIP1, COPS3, PPP1R16A, RBKS, FOXN3, BABAM2, FAM86B2, SPATA18, PANK2, CATSPERG, TDRP, RRP12, RNF5, NEK11, ASTE1, AGPAT1, CYC1, CFAP298-TCP10L, CFAP298, FAM86B1, MTRNR2L8,
CCDC57, MCAT, SPATA24, PEF1, E2F3, CEP295NL, VPS53, PELI1, ZEB1, DUSP18, HIGD2B, BBS4, LMAN2L, CDC37, ALMS1, TCTN2, CCPG1, PIERCE2, NAA20, LTV1, ZNF446, MYCBP, CALML4, UBXN2B, ERICH6,
MAPRE3, GLRX5, CEP135, KIAA0319, KIFC3, SETD4, CLIC1, FAM185A, CENPH, NAT14, PGD, ITGB3BP, EFCAB7, SRSF7, ZIM2, PEG3, SDE2, DNAAF2, PPP1R42, HTR5A, CCDC74A, SREK1, QTRT1, FOXO6, ZNF165,
LOC390877, GTF2F1, RUFY2, MICOS13, HSD11B1L, ZNF664-RFLNA, ZNF664, CCDC92, DUSP6, FAM174A, THBS3, MTX1, RIN1, WWOX, DNAJC10, ZNF862, TECPR2, CINP, EIF2S1, ATP6V1D, IFT74, PRR3, GNL1, CEP126, GOLGB1,
HSPA12A, ENO4, SPATA17, GPATCH2, BRD3OS, NQO1, CEP164, TYW2, E2F8, TRUB2, COQ4, TUBE1, FAM229B, ESRRA, TMEM91, B9D2, DENND2B, STK36, RNF25, CHERP, COPB2, MID1IP1, MICOS10-NBL1, MICOS10, JUND,
STK16, GLB1L, UBL3, TNRC6A, MARK3, POLR3F, DZANK1, PLIN5, DNAJC24, DCDC1, NAA38, FAM120B, CYB5D1, FAM227B, DTWD1, DSTN, BFSP1, POLR3H, MPZL3, NAP1L1, ARF3, ROPN1L, HM13, TSPAN19, POLD2,
LRRIQ1, EPN1, FLACC1, LYRM4, FARS2, TIMM21, FBXO15, DNAL1, BRMS1, RUFY1, MYADM, GTF2IRD2, CELSR3, SHOC2, BBIP1, CYSTM1, TPST1, TOR3A, AJM1, CYP46A1, BBS12, ZDHHC1, PBXIP1, CIMIP5, MSH5,
FAM47E-STBD1, FAM47E, ERI3, ZMAT2, HNF4A, BSG, DNAH12, CFAP157, TCTN1, SLC25A46, ZNF76, CCDC74B, SPATA6, SPAG1, PPP2R5E, UFSP2, SIK1B, SIK1, SERTAD3, GTF2IRD2B, TOGARAM1, KLHL28, CNOT8, LMLN, DNAH6,
RABL2A, PLCH1, TRIM39, MEAF6, IRAK1BP1, FER, DNAJC25-GNG10, DNAJC25, ARL13B, TEX264, ING1, GNL2, DNAL4, GPN1, CCDC121, NICOL1, CCP110, SF3B5, GLRA1, BSCL2, PDCD6, DALRD3, ENTPD7, XPR1, P4HA1,
ICA1L, SFI1, GEMIN8, EMC3, CFAP299, NBR1, MTF1, NEMP1, ARL2BP, SPATA7, SPATA33, WIPF2, HYDIN, ZNF214, NLRP14, SLC27A1, DHX40, REPIN1, TPM3, SYVN1, NACAD, CCNB1, GFER, TTC7A, MCFD2,
FASTKD2, CBX8, WDR19, TAGLN2, CENPS-CORT, CENPS, HSPA1B, FHAD1, PLXNB1, TMEM232, SH3BGR, LCA5L, G3BP1, TREX1, STK35, PIBF1, DIS3, FBXL14, PPP5C, CFDP1, ZNHIT2, WDPCP, MDH1, DYRK4, CXXC1,
CAPS2, GMPPB, ALKBH5, ZNF875, SLC25A22, LIN54, IFT52, WDTC1, PPP1R7, PASK, CEP43, RSPH4A, KATNAL1, PLTP, DYNLT4, L1CAM, BTBD19, PSMB5, PARD6A, ACD, TOB2, TTC5, SAXO4, NUP62CL, DNAAF6,
ZNF396, SMIM5, THG1L, PNP, HS1BP3, KLHDC10, IQUB, RAB36, WDR25, WARS1, SLC35E1, CCAR2, DNAH9, MPC2, INO80B, DCAF6, PCM1, COMMD8, CLBA1, TMEM209, CABIN1, CFAP276, RSPH3, ZNRF1, PCF11,
UBE4B, SSX2IP, ZBTB40, WDR13, CDC14A, AP3D1, ARMC2, AP2S1, CPD, PRRT1, PPT2, CHD4, CCDC83, MED31, C17orf100, OR2F1, TMX2, MED19, RPF2, TTC8, GET3, GALK2, COPS2, EPHA10, SDCBP,
LRRC23, THADA, TPCN1, DRC10, KIF27, PNMA1, MAFG, JUN, DIXDC1, CFAP74, PRR7, USP2, OXNAD1, NDUFA8, MORN5, DPH3, ZC4H2, UBFD1, GPSM3, EARS2, MED25, CFAP221, HNRNPF, CDADC1, ARMC9,
TMEM254, IPO11, GABARAPL2, UMAD1, CDKN2A, CFAP161, UBXN10, PLA2G2C, DCAF12, L3HYPDH, JKAMP, FAM227A, CBY1, SSBP2, CIMIP2C, ZSCAN5A, VPS13C, ZSWIM2, SNX25, CFAP97, CFAP77, KLF4, IP6K1, TSPAN4, DMTN,
SS18L2, SEC22C, CYB5B, LRRC10B, PTPN13, FBXO16, MVK, SYBU, TMEM8B, FAM221B, CPLX2, ABHD14A-ACY1, ABHD14A, PPID, KIFBP, ZNF709, THOP1, SEC61A2, FSD1L, AOPEP, LCORL, TRDMT1, STXBP4, COX11, MLF1,
CFAP90, FHIP1B, MOB3A, IZUMO4, PDAP1, BUD31, GAR1, CCS, CCDC87, GRWD1, FAM76A, TAF6, CNPY4, VCF2, IFT88, SMC1A, RIBC1, SLC30A7, EXTL2, ATAD3A, GPR107, TTC21A, GORASP1, TTLL6, NEURL4,
FAM167A, MAK, KTI12, TMEM186, PMM2, DCTN3, PPP1R12B, TOB1, HEATR6, TOMM7, ZNF398, SMPD3, GATAD2A, EIF2B2, ITPK1, KIAA0232, HAT1, FAM161B, COQ6, GPR135, RBBP6, MAN1B1, DYNLT2B, ERICH2, STK33,
SKIC2, NELFE, KIF14, AP1M1, SMC1B, RIBC2, SFR1, FGF1, WARS2, NEK5, BBS9, FASN, MATCAP2, TAOK2, TTLL10, PODNL1, CD68, FBXL2, RAD50, PIK3R4, ABCB8, SST, CTNNA2, PRR36, MICU2
